# cystic echinococcosis

Organism: Danio rerio
Source: Alliance of Genome Resources disease annotations
Evidence codes: IEA electronic annotation

An echinococcosis that is caused by the larvae of Echinococcus granulosus. Hepatic involvement can result in abdominal pain, a mass in the hepatic area, and biliary duct obstruction. Pulmonary involvement can produce chest pain, cough, and hemoptysis. Rupture of the cysts produce fever, urticaria, eosinophilia, and anaphylactic shock, as well as cyst dissemination. Brain, bone, heart can also be infected.

Associated genes (8):
- il4 (interleukin 4): marker via orthology, IEA based on IL4 (Hsa)
- mhc2d8.45b1 (major histocompatibility complex class II d8.45b1): implicated via orthology, IEA based on HLA-DQB1 (Hsa), HLA-DRB1 (Hsa)
- mhc2dab (major histocompatibility complex class II DAB gene): implicated via orthology, IEA based on HLA-DQB1 (Hsa), HLA-DRB1 (Hsa)
- mhc2dbb (major histocompatibility complex class II DBB gene): implicated via orthology, IEA based on HLA-DQB1 (Hsa), HLA-DRB1 (Hsa)
- mhc2dcb (major histocompatibility complex class II DCB gene): implicated via orthology, IEA based on HLA-DQB1 (Hsa), HLA-DRB1 (Hsa)
- mhc2dgb (major histocompatibility complex class II DGB gene): implicated via orthology, IEA based on HLA-DQB1 (Hsa), HLA-DRB1 (Hsa)
- tlr2 (toll-like receptor 2): implicated via orthology, IEA based on TLR2 (Hsa) | marker via orthology, IEA based on TLR2 (Hsa)
- tlr4ba (toll-like receptor 4b, duplicate a): marker via orthology, IEA based on TLR4 (Hsa)

Identifier: DOID:1495
Synonyms: echinococcus granulosus; echinococcus granulosus infection; echinococcus granulosus infection of lung; echinococcus granulosus infection of thyroid; echinococcus granulosus infectious disease; echinococcus granulosus infectious disease of liver
Parent terms: is a bone disease; is a heart disease; is a echinococcosis; is a liver disease; is a lung disease; is a brain disease
